PMC7393869-12974 2020 1898 MOESM4 ESM.xlsx-Chronic Neurodegeneration DOWN-Genes
Homo sapiens, Enrichr library Rummagene signatures

Study: PMC7393869
Set type: gene sets mined from supplementary tables of open-access papers
Resource: https://rummagene.com/

Labelled down (27):
- HEATR3 (HEAT repeat containing 3)
- AGL (amylo-alpha-1,6-glucosidase and 4-alpha-glucanotransferase)
- ARSK (arylsulfatase family member K)
- DCK (deoxycytidine kinase)
- S1PR1 (sphingosine-1-phosphate receptor 1)
- IGDCC4 (immunoglobulin superfamily DCC subclass member 4)
- NAA30 (N-alpha-acetyltransferase 30, NatC catalytic subunit)
- NFYC (nuclear transcription factor Y subunit gamma)
- TMEM185B (transmembrane protein 185B)
- SOX2 (SRY-box transcription factor 2)
- PATZ1 (POZ/BTB and AT hook containing zinc finger 1)
- TMEM41B (transmembrane protein 41B)
- SENP8 (SUMO peptidase family member, NEDD8 specific)
- TMEM229A (transmembrane protein 229A)
- TOM1L1 (target of myb1 like 1 membrane trafficking protein)
- DIPK1C (divergent protein kinase domain 1C)
- SOD2 (superoxide dismutase 2)
- KLHL32 (kelch like family member 32)
- WDR17 (WD repeat domain 17)
- GPR37L1 (G protein-coupled receptor 37 like 1)
- DR1 (down-regulator of transcription 1)
- INHBB (inhibin subunit beta B)
- CD164 (CD164 molecule)
- PRRX1 (paired related homeobox 1)
- STT3B (STT3 oligosaccharyltransferase complex catalytic subunit B)
- TRIB2 (tribbles pseudokinase 2)
- ACOT6 (acyl-CoA thioesterase 6)
